Organism: Candidozyma auris
Source: Gene Ontology annotations
Aspect: biological process
Evidence codes: IEA electronic annotation

Genes annotated directly (2):
- B9J08_002829: acts upstream of or within, IEA
- B9J08_001868: acts upstream of or within, IEA

GO term: positive regulation of mitotic spindle elongation
Any process that activates or increases the frequency, rate or extent of mitotic spindle elongation.
Identifier: GO:1902846
Synonyms: positive regulation of spindle elongation during mitosis; up regulation of mitotic spindle elongation; up regulation of spindle elongation during mitosis; up-regulation of mitotic spindle elongation; up-regulation of spindle elongation during mitosis; upregulation of mitotic spindle elongation
Parent terms: is a regulation of mitotic spindle elongation; is a positive regulation of mitotic sister chromatid segregation
Regulates: positively regulates mitotic spindle elongation
